# iron-responsive element binding

Organism: Rattus norvegicus
Source: Gene Ontology annotations
Aspect: molecular function
Evidence codes: IBA biological aspect of ancestor; IDA direct assay; IEA electronic annotation; ISO sequence orthology; ISS sequence or structural similarity

Binding to an iron-responsive element, a regulatory sequence found in the 5'- and 3'-untranslated regions of mRNAs encoding many iron-binding proteins.

Genes annotated directly (3):
- Aco1 (aconitase 1): enables, IDA PMID:12672910; IDA PMID:15086359; IDA PMID:21753061; IDA PMID:9092825; 4 more
- Fech (ferrochelatase): enables, ISO
- Ireb2 (iron responsive element binding protein 2): enables, IDA PMID:21753061; IDA PMID:7665579; IBA; IEA; 1 more

Identifier: GO:0030350
Synonyms: IRE binding
Parent terms: is a mRNA binding
